# ribose-5-phosphate isomerase activity

Organism: Gallus gallus
Source: Gene Ontology annotations
Aspect: molecular function
Evidence codes: IBA biological aspect of ancestor; IEA electronic annotation

Catalysis of the reaction: aldehydo-D-ribose 5-phosphate = D-ribulose 5-phosphate.

Genes annotated directly (1):
- RPIA (ribose 5-phosphate isomerase A): enables, IEA; IBA

Identifier: GO:0004751
Synonyms: 5-phosphoribose isomerase activity; D-ribose 5-phosphate isomerase activity; D-ribose-5-phosphate aldose-ketose-isomerase activity; D-ribose-5-phosphate ketol-isomerase activity; pentose phosphate isomerase (PPI); phosphopentoseisomerase activity
Parent terms: is a intramolecular oxidoreductase activity, interconverting aldoses and ketoses
